GO term: intraciliary transport particle
Species: Macaca mulatta
Database: Gene Ontology annotations
Description: A nonmembrane-bound oligomeric protein complex that participates in bidirectional transport of molecules (cargo) along axonemal microtubules.
Identifier: GO:0030990
Synonyms: intraflagellar transport complex; intraflagellar transport particle
Parent terms: is a protein-containing complex
Child terms with annotated genes: intraciliary transport particle A (22); intraciliary transport particle B (18)
Aspect: cellular component
Evidence codes: IBA biological aspect of ancestor; IEA electronic annotation

Genes annotated directly (3):
- IFT20 (intraflagellar transport 20): part of, IBA
- IFT172 (intraflagellar transport 172): part of, IEA
- WDR19 (WD repeat domain 19): part of, IEA

Further genes annotated to more specific terms (22):
- F7FQT4
- IFT122 (intraflagellar transport 122)
- IFT140 (intraflagellar transport 140)
- IFT22 (intraflagellar transport 22)
- IFT25 (intraflagellar transport 25)
- IFT27 (intraflagellar transport 27)
- IFT38 (intraflagellar transport 38)
- IFT43 (intraflagellar transport 43)
- IFT46 (intraflagellar transport 46)
- IFT52 (intraflagellar transport 52)
- IFT54 (intraflagellar transport 54)
- IFT56 (intraflagellar transport 56)
- IFT57 (intraflagellar transport 57)
- IFT70A (intraflagellar transport 70A)
- IFT74 (intraflagellar transport 74)
- IFT80 (intraflagellar transport 80)
- IFT81 (intraflagellar transport 81)
- IFT88 (intraflagellar transport 88)
- TTC21A (tetratricopeptide repeat domain 21A)
- TTC21B (tetratricopeptide repeat domain 21B)
- UBXN10 (UBX domain protein 10)
- WDR35 (WD repeat domain 35)
